Gene set: hsa-miR-1255a
Species: Homo sapiens
Database: Harmonizome dataset TargetScan Predicted Nonconserved microRNA Targets
Description: microRNA 1255a. microRNAs (miRNAs) are short (20-24 nt) non-coding RNAs that are involved in post-transcriptional regulation of gene expression in multicellular organisms by affecting both the stability and translation of mRNAs. miRNAs are transcribed by RNA polymerase II as part of capped and polyadenylated primary transcripts (pri-miRNAs) that can be either protein-coding or non-coding. The primary transcript is cleaved by the Drosha ribonuclease III enzyme to produce an approximately 70-nt stem-loop precursor miRNA (pre-miRNA), which is further cleaved by the cytoplasmic Dicer ribonuclease to generate the mature miRNA and antisense miRNA star (miRNA*) products. The mature miRNA is incorporated into a RNA-induced silencing complex (RISC), which recognizes target mRNAs through imperfect base pairing with the miRNA and most commonly results in translational inhibition or destabilization of the target mRNA. The RefSeq represents the predicted microRNA stem-loop. [provided by RefSeq, Sep 2009] (NCBI Entrez Gene Database, 100302193)
Link: http://www.targetscan.org/cgi-bin/targetscan/vert_70/targetscan.cgi?mirg=hsa-miR-1255a
Set type: microRNA
Association: target gene-microRNA associations predicted using nonconserved miRNA seed sequences
Measurement: association by computational motif search

Genes (370):
MID1, PRPF39, PPP2R1B, ST20-MTHFS, ELK4, MTHFS, PHYKPL, INSL4, ACSM6, GNAL, TBC1D5, TCF24, UPP2, ALDH5A1, ZNF623, LACC1, ZNF420, HNMT, MSS51, SLC5A7, TCHHL1, GAB1, C1orf185, LINC01205, ARHGEF33,
DERA, HCP5, ZNF564, CLEC4G, ARHGAP24, UBE3A, TIGAR, CCDC6, TM9SF1, RAD51B, SEC63, PGAP1, CEACAM1, ZNF805, PRDM10, ADTRP, IL27, PDE6B, CENPO, LITAF, CD200, KIAA1549L, TSPAN7, CLEC4M, PUS7L,
SH2D7, MICOS10, COL11A1, CEP44, CHTF8, SPRING1, FUT1, GHRHR, EPDR1, DISC1, CEP57L1, NMNAT2, MS4A15, SDHAF3, EMP1, PI3, NFKBIE, HDGF, SPRED2, OPN5, FAM124A, TPI1, ANAPC13, FHIP2A, NBPF3,
ERBB3, GDAP1, LRRC10B, ERLIN2, ARHGAP25, EEIG1, METTL25B, ZNF493, DNAJC18, SUPT7L, NPC1L1, IL5RA, NBPF14, NBPF15, SCG3, RCN2, DPYSL2, LRCH1, RAD51AP1, KRT10-AS1, MYOG, KLHL31, ACBD3, NALF2, PRPH2,
AGPAT1, VIT, TMC8, ABCA3, AOC3, SUGP1, LSM8, TLR7, CAPSL, ASB12, LHFPL1, ST6GALNAC2, FOXN1, SLC6A15, ALDOB, DDN, HROB, ADAMTS3, LY6G6C, CALM3, LINC02860, BATF3, IGFBP4, TMUB2, FAIM2,
PNMA8A, HEXA, RNF8, SLC71A2, IQSEC3, KRT74, OAS2, MYRIP, SCN2A, NXN, GJB6, RHOG, EOLA1, HSD3B7, TRIM34, ITGA2, HOXA4, FBXO16, ZNF93, ATP2B4, AP3M1, TEAD2, B4GALNT3, MRPS21, CLDN23,
CNTNAP1, TPRG1L, ZDHHC22, TRIM6-TRIM34, RPGRIP1L, S100B, RNF215, COL9A3, ECPAS, TECPR2, GDPD4, AK5, PCMTD2, SPOP, ZNF350, SH3BP2, HLA-DPB1, CORO2B, TMEM233, CXCL12, AVIL, GPR62, MMUT, CPA4, CELF3,
POM121L12, GPRC5A, LINC01600, VDAC1, SEC22C, LANCL2, OR51E1, MAP2, ZNF662, BANF1, SLC2A14, KCNK5, LRSAM1, PLEKHH1, HSBP1L1, YTHDF1, RUNX1, DEFA1, DEFA1B, ENKUR, CDH17, SPAG8, OLFM4, ECH1, MAS1,
DHX37, FLII, NBPF11, SELENOP, MARCHF9, TM7SF2, ST7, ESRRG, TREM1, BTBD2, MORN3, PNMA3, ZNF529, SATL1, GLIPR1L2, TLCD3A, ARHGEF38, KCNJ11, IRF8, FXYD6, PRSS33, RNF39, PFKFB2, BRF1, CDC25A,
ZNF346, RHBDD1, RNF146, VWA3A, SERPINA11, TECRL, FKRP, MYO5A, SLC29A4, JPT1, MYO6, DPYSL4, NOD2, OXA1L, COL5A1, KCNK6, POU6F1, MSANTD2, ADA2, TAF12, SPC25, ARL6, NUTM1, MMS22L, ACTN2,
ZNF345, AP3M2, FBL, METTL16, RAB4A, STXBP1, IGSF22, NODAL, WDFY3, PLAAT5, GRIA4, RRP36, OASL, APOBEC3C, IL16, ZNF18, TRIAP1, SH3TC2, ASB4, MDM2, IGSF11, ATF6B, IKZF4, TULP4, SRP68,
H2BC18, CDK12, SSH3, HSPBAP1, NEU3, BCL6, KCTD16, MOG, PLXDC1, SLC17A6, SYP, C22orf39, LIX1, SLC45A3, NKD1, TYW3, SDC4, ABLIM2, ARHGEF2, C5AR1, FUS, RSAD2, CHM, CAMTA1, TTI2,
CRYBG1, SLC26A8, UBE2H, ERV3-1, GNGT2, GBE1, PLEKHB1, PPP1R17, STX12, KIAA1328, PSMB11, BRWD1, GSTZ1, PATJ, TP53TG3B, KLHDC10, IQGAP3, CBX3, UGDH, POC1B-GALNT4, TP53TG3C, SLC2A3, PRPF19, SRD5A3, BTN1A1,
ITCH, GALNT4, RRP12, OSMR, SGIP1, ANXA9, SOX17, APCDD1L, DIP2C, CORO7, TIGIT, MPDU1, EPHA2, ARK2N, HTRA3, CSF1R, SIRPB1, ZNF500, TIMP2, PPCDC, RCSD1, CUL4B, DHCR7, GSR, RGR,
MKX, GABRG2, OGFOD3, GRM6, THSD4, MUC22, GIGYF1, EIF2AK1, LRRFIP1, KRTAP4-12, TYW1B, RUBCNL, RSPO3, TYW1, TASP1, FBXO27, ANKH, WDR72, ANKRD39, UROC1
